Bruguiera gymnorhiza: curated Gene Ontology annotations
Source: UniProt-GOA
Evidence codes: IDA direct assay

triterpenoid biosynthetic process (biological process, GO:0016104)
- LUS (Lupeol synthase): involved in, IDA PMID:17803686
- BAS (Beta-amyrin synthase): involved in, IDA PMID:17803686

beta-amyrin synthase activity (molecular function, GO:0042300)
- BAS: enables, IDA PMID:17803686

lupeol synthase activity (molecular function, GO:0042299)
- LUS: enables, IDA PMID:17803686
